positive regulation of choline O-acetyltransferase activity (GO:1902771)
Homo sapiens, miEAA, GO Annotations indirect mature

microRNAs (2):
hsa-miR-127-5p, hsa-miR-1229-3p
